phenol
Homo sapiens, Harmonizome dataset GeneRIF Biological Term Annotations

An organic hydroxy compound that consists of benzene bearing a single hydroxy substituent. The parent of the class of phenols. (Chemical Entities of Biological Interest Ontology, CHEBI_15882)

Set type: biological term
Association: gene-biological term associations from literature-supported statements describing functions of genes
Measurement: association by literature curation

Genes (13):
APP CDKN1A CDKN1B H19 HTR3A IGF2 MAPK14 NFE2L2 NTS SULT1A1 SULT1A3 TNFRSF1A UGT1A9
